Organism: Homo sapiens
Source: ChEA3 tissue library, cervix
Content: genes co-expressed with the factor in samples of this tissue

Co-expressed genes (300):
AP000889.1 OR52K1 RP11-552J9.12 CXCL1P1 TRIM53BP VPREB1 RP11-728L1.1 RP11-93O17.1 AC114973.1 COXFA4P2 B3GNT2P1 RAB9AP4 GS1-388B5.1 OR2L6P CIR1P3 OR7H1P RP4-620F22.3 OR7E145P RP11-775E10.1 RBM22P12 OR2B11 RP11-746P2.6 TAAR3P NCR2 RP11-346K17.3
DEFB103A PPP1R26P4 AC007395.4 IFNL3 NCOR1P2 DEFB103B OR7E4P IFNL2 RP11-621H8.1 RP11-266E8.2 ALG1L3P IFNL1 CTC-260E6.9 IFIT1B RP11-564P9.1 RP3-437C15.1 OLFM3 CTD-2561J22.1 GRXCR2 RFPL4AP1 BTG4 RPA2P3 DPP3P1 RP11-336N8.1 C18orf63
IPPKP1 GPR31 LACRT OR10W1 PTCD2P1 SENP5 CYCSP22 ZNF286A FEM1AP4 DDX52 DYNLL1P1 SERPINB8P1 TRIM75 USP43 ZBTB25 IFIT3 PARP14 IMMP1LP2 ZNF557 SLC60A2 NOCT CXCL2 OR51F1 PPP1R26P5 RPL6P9
SPTB FCF1P10 RP1-276J11.2 AC060834.2 TMEM244 SLC25A51P2 ZNFX1 OR52B2 RP11-83M16.1 KIR2DL3 EXOSC6 RP11-261B23.2 ZP4 OR8Q1P RXFP2 AC002310.10 KRT16P4 AC136612.1 OR8R1P IFIT2 DKKL1P1 ARL14 RIGI RP11-3K16.1 CTC-339O9.2
AC009477.7 DENND4A MAGEC1 OR7E110P ST13P14 NF2 KRTAP22-2 MTCYBP10 KDM6A HMGB1P7 ZDHHC20P4 SLC25A6P5 DCAF16 ITPR2 SETX MEIOC ZNF562 MYMK SLC43A2 RP11-715F10.6 TP53TG3B RP11-111M22.2 RP11-560G2.2 IL1A RP11-25D10.2
MDM2 NCOR1P3 AC011330.5 RP11-1070B7.3 RP11-367O10.1 DYNC1H1 RP11-560A7.1 PZP EIF4A2P2 DCP2 RP11-114N19.5 RP11-578F21.13 RP11-586K12.5 VN1R87P RP11-693J15.3 FBXO22 IFIT1 MTND4P11 RP11-467J12.3 SNX18P4 MYLK3 SFXN2 SOCS5P5 RARRES2P6 RPS20P5
BATF2 SLC25A16 TPT1P12 AC000111.5 AF146191.6 PANX3 GFOD2 PGLYRP2 RPL7P17 RP11-432M8.12 FSD2 MRPL15P1 REV3L ZNF37A ARL2BPP5 QTRT2 TNFAIP3 SPTBN1 XRCC2 RP11-114H24.2 UBTFL7 CLUHP5 RP11-14I2.2 AC020915.2 RPL23AP91
C1QBPP2 PIK3R4 TACC2 FGFR2 RBM22P1 AC108868.3 ABCB10P3 YY1P2 CTD-2528L19.3 AC005730.2 MYO7A THAP12P8 RPL23AP40 ZNF419 XXBAC-BPG34I8.3 HSH2D MTND1P33 OR4A2P RP13-177J6.3 SPPL2C PGAM1P11 DUX4L51 ZNF594 RP11-651J20.1 POLR2D
OR51H1 MAGEA10 ST6GALNAC2P1 NDUFA5P3 APOL6 HACE1 TVP23C RPS17P11 AKAP6 INSR NUP43 CTC-559E9.9 NOL9 THOC5 SKIDA1 OASL RP11-96J15.1 DSCR4 MYH10 PDCL3P6 RP5-1033K19.2 TMEM183AP1 FTLP13 ACOX1 IFIH1
PDE4DIPP1 PGAM1P1 TRIM64DP IP6K3 RHEBP3 OR4F4 PDCD11 TAS2R2 GPR148 RP11-619A10.1 NR1H4 SLC16A4 SERPINA6 RNF125 MAPKAPK5P1 USP32 CMPK2 NPPC RP11-536C10.20 BSNDP4 CXCL11 LRP2 PHLPP2 HEATR3 CTAGE1
NOM1 ACACA RP11-758M4.3 EDDM3B ZNF207 KCTD9P1 IFNB1 RP11-535N6.2 MTBP ZNF587B OR7E26P IRGQ RPL7P34 USP18 CCNYL3 LRBA RP11-158L12.2 RPAIN PPP1R9A POLR3A ZNF667 GDAP2 RP11-186O14.7 HPS4 RP11-688H10.1
IFNK ADGRG6 RP11-432M8.17 TNRC6B PABPC1P8 RP11-480G7.2 RNASEH1P1 RP11-20B24.3 HUWE1 SDCBPP2 RABEPKP1 RP5-1168A5.1 SNX18P27 CTD-2356P16.6 RP11-652G5.1 MYBPC2 S100PBP WDR33 BRCA2 EXPH5 NEURL3 CEP43 RP11-536C10.17 TTC19 NMS

Transcription factor: SCRT2 (scratch family transcriptional repressor 2)
